# WAY-304015

Organism: Homo sapiens
Source: Probes & Drugs

Targets (6):
- ALDH1A1 (aldehyde dehydrogenase 1 family member A1): biochemical pActivity 4.65
- GLA (galactosidase alpha): biochemical pActivity 4.5
- KMT2A (lysine methyltransferase 2A): biochemical pActivity 4.4
- MAPT (microtubule associated protein tau): biochemical pActivity 5.12
- MEN1 (menin 1): biochemical pActivity 4.4
- RORC (RAR related orphan receptor C): biochemical pActivity 4.9
